Organism: Rattus norvegicus
Source: Alliance of Genome Resources disease annotations
Evidence codes: IEA electronic annotation

Associated genes (1):
- Serpinf1 (serpin family F member 1): implicated via orthology, IEA based on SERPINF1 (Hsa), Serpinf1 (Mmu)

Disease: osteogenesis imperfecta type 6
An osteogenesis imperfecta that has material basis in mutation in the SERPINF1 gene on chromosome 17p13.3.
Identifier: DOID:0110350
Synonyms: OI6; OI, type VI; osteogenesis imperfecta, type VI; SERPINF1-RELATED CONDITION
Parent terms: is a monogenic disease; is a osteogenesis imperfecta
